# 18302714-Figure1b

Organism: Homo sapiens
Source: Harmonizome dataset GeneSigDB Published Gene Signatures
Set type: PubMedID
Association: gene-PubMedID associations by PubMedID of publication reporting gene signature
Measurement: association by data aggregation

Genes (18):
AZIN1 BICD2 DHX8 FOLH1 GLUL GPD2 HSD11B1 JCHAIN NRBF2 OR1A1 PDZD8 PLA2G6 QKI SPEN TEP1 THBS3 VAPA WWOX

Study: PMID:18302714
Link: http://genesigdb.org/genesigdb/signaturedetail.jsp?signatureId=18302714-Figure1b
